Organism: Mus musculus (genes given as human orthologs)
Source: Harmonizome dataset MPO Gene-Phenotype Associations
Set type: phenotype
Association: gene-phenotype associations from phenotyping studies of knockout mice
Measurement: association by various assays depending on phenotype

Genes (40):
JARID2, PPP1R15A, HMOX1, NKX2-3, CBL, NCAPH2, TPP2, FOXN1, ZAP70, RUNX2, PTPRJ, CD47, SLC4A1, JAK3, RHOH, IL2RG, RORC, BANK1, VAV1, IGHM, DIDO1, FAS, LAT, LAX1, SELL,
CBFB, SPTA1, HPRT1, IKZF1, REL, BBC3, FLI1, NPY1R, TOM1L2, GNRH1, BCL2L11, PFDN1, TSPAN33, CSF1, CTLA4

Gene list: abnormal splenic cell ratio
deviation from the standard ratios of splenocyte subpopulations compared to control samples (Mammalian Phenotype Ontology, MP_0008826)
Link: http://www.informatics.jax.org/searches/Phat.cgi?id=MP:0008826
